Organism: Sus scrofa
Source: Gene Ontology annotations
Aspect: cellular component
Evidence codes: IEA electronic annotation

Genes annotated directly: part of, IEA (7):
- ATP6V0B (ATPase H+ transporting V0 subunit b)
- ATP5MC3 (ATP synthase membrane subunit c locus 3)
- ATP5MC2 (ATP synthase membrane subunit c locus 2)
- ATP6V0C (ATPase H+ transporting V0 subunit c)
- A0A287BA99
- ATP5MC1 (ATP synthase membrane subunit c locus 1)
- LOC100519871 (ATP synthase F(0) complex subunit C1, mitochondrial pseudogene)

Further genes annotated to more specific terms (11):
- ATP6V0A1 (ATPase H+ transporting V0 subunit a1)
- TCIRG1 (T cell immune regulator 1, ATPase H+ transporting V0 subunit a3)
- ATP6V0A4 (ATPase H+ transporting V0 subunit a4)
- RNASEK (ribonuclease K)
- ATP6V0E1 (ATPase H+ transporting V0 subunit e1)
- A0A287A846
- ATP6V0D1 (ATPase H+ transporting V0 subunit d1)
- ATP6V0D2 (ATPase H+ transporting V0 subunit d2)
- ATP6V0A2 (ATPase H+ transporting V0 subunit a2)
- A0A4X1TX98
- ATP6V0E2 (ATPase H+ transporting V0 subunit e2)

GO term: proton-transporting two-sector ATPase complex, proton-transporting domain
A protein complex that forms part of a proton-transporting two-sector ATPase complex and carries out proton transport across a membrane. The proton-transporting domain (F0, V0, or A0) includes integral and peripheral membrane proteins.
Identifier: GO:0033177
Parent terms: is a membrane protein complex; part of proton-transporting two-sector ATPase complex
Child terms with annotated genes: proton-transporting V-type ATPase, V0 domain (14)
